Organism: Homo sapiens
Source: ChEA3 tissue library, lymphatic
Content: genes co-expressed with the factor in samples of this tissue

Co-expressed genes (300):
PPTC7, SETD2, GATAD2B, MARF1, HIVEP1, KLF7, AFTPH, SETD5, ARID5B, CCNI, KDM3A, GAB2, ZSWIM6, ELK4, IGLJ3, KDM3B, CTD-2339M3.1, PRRC2C, SMARCC1, SP1, KPNA4, PIAS1, SRSF4, POGZ, RAB30,
DNAJC21, SPEN, IGKV1-6, RAB21, NECTIN4-AS1, PRDM2, AC010733.5, AC024060.1, IGLV5-37, BRWD3, AIG1P1, WAC, OXSR1, POU2F1, CAMK1D, BAZ1A, HMGN1P2, FGF9, TRAJ25, MAP3K2, BACH2, GSK3B, IGKJ4, AC005086.2, CCR7,
NCOA1, CSNK2A2, USP24, IGHV2-26, GNA13, HLA-DPA1, RNF38, NIN, SELL, WAPL, IGLV2-5, DDX18, PRDM4, REL, NSD3, AL691477.1, TAB2, SLC12A6, AC004824.1, AC004824.2, EZR, FOXP1, PCF11, AFF1, IGKJ5,
TP53BP2, PATL1, SIN3A, NIPBL, SGPP2, IGKJ3, AP000936.1, SIPA1L1, KAT6A, EBF1, EP300, SCAF4, RFX7, TCP11L2, NCOA6, C12orf42, HIVEP2, SCAF8, GNAS, HK2, RRAGC, TSHZ2, CREBBP, TET2, UBE2R2,
OR7E26P, TNRC6A, IGLV9-49, ZHX2, KMT2A, ATP5MFP6, COBLL1, NUAK2, FBXL20, RPL30, PHF3, B4GALT1, TPT1P10, CTD-2017C7.3, MEF2A, SESN3, CHD2, AC020550.7, DYRK1A, HMGB1P7, TRAJ50, IGLV3-10, MXI1, ZBTB4, ICE1,
TRAJ27, BRAF, IGKV5-2, WNK1, CD55, CBL, RP4-612B18.3, CTD-2370N5.3, SLAIN2, LARP1, IGKV1-5, RAB22A, SAV1, FXR1, ETV3, AC131263.1, SERTAD2, MED13, MT1XP1, IGKV2-24, USP7, RBM33, BPTF, UBE2V1P1, GID4,
IGKV1OR2-108, KLF3, OTUD4, HLA-U, TMCC1, MED14, ELF1, UBR5, ZNF675, ZBTB18, KDM7A, USF3, IFNGR2, ATXN7, AP000580.1, SMCR8, BACH1, FAM117B, CTCF, BRD10, RP11-397P13.6, SSH2, GAPDHP49, FAM193A, IGLV2-18,
PNRC1, TRAJ55, TLK2, CNOT1, GRK3, CYP2F2P, PTP4A2, RP1-302D9.5, ZNF609, WHAMM, SESTD1, RPS25, RUNX1, SMAD3, IGF1R, BTBD7, TNFAIP6, MTRNR2L6, ATXN2, ANKRD17, BRPF3, TMEM131, PABPC1, CCDC6, FOXK1,
AHCYL1, CHRAC1, H2AC9P, MTRNR2L11, TAF4B, PIK3CA, KDM6B, PELI1, SAP18P3, ACVR2B, ZNF571, EDAR, RPL5, IGKV1-8, ZNF165, RPL39P28, SMAD4, RP11-256K9.1, RP11-434C1.5, IGLV2-28, RP11-539G18.1, RC3H1, SNX9, NR3C1, ZNF8,
PIKFYVE, RNGTTP1, TLK1, TRBV7-1, IGHV2-5, ST6GAL1, DNAJC19P5, RP1-267D11.1, MCUR1, PWWP2A, RPS12P27, GOLGA5P1, PCGF5, CTD-2207O23.3, TCF20, RBBP6, IMMP1LP2, CCNT1, ZEB1, ATXN7L1, PRKCB, AC079354.6, TTC9, CHD7, TRAJ16,
SOD1P1, TBL1X, TP53I11, LARP4B, BAZ1B, BCL2, PHF12, RP11-201O14.1, RUBCNL, PHACTR2P1, FOXO1, RP11-627K11.3, TAPT1, TRAJ31, ZCCHC2, IGHV3-36, TRAV36DV7, LSM14A, ASH1L, IGLV1-47, RERE, RPL36AP33, AGO1, RPLP2, IGKV1OR2-3,
TMEM268, EDEM1, BOD1L1, DICER1, ZNF639, CACYBPP1, RP11-392O18.2, ZC3H7A, EIF4EP1, HLA-DRA, RP4-717I23.2, IRF4, AC093826.1, CCDC174, CLIP1, MAGOH2P, RPP14, TRAV23DV6, KCMF1, IGLV1-40, OR7E115P, ABLIM1, TNRC6B, PLEKHG1, SWAP70

Transcription factor: ETV6 (ETS variant transcription factor 6)
